# negative regulation of protein polymerization (GO:0032272)

Organism: Drosophila melanogaster
Source: FlyEnrichr library GO Biological Process 2018
Set type: genes annotated to a Gene Ontology biological process

Genes (9):
Cip4, cpa, Kank, mwh, RhoGAP92B, spoon, ssh, Tbcd, twf
